Organism: Mus musculus
Source: miEAA, GO Annotations indirect mature

microRNAs (1):
mmu-miR-181a-5p

microRNA set: adenosine biosynthetic process (GO:0046086)
